Organism: Bos taurus
Source: Gene Ontology annotations
Aspect: biological process
Evidence codes: IEA electronic annotation

Genes annotated directly (2):
- MEPCE (methylphosphate capping enzyme): involved in, IEA
- LARP7 (La ribonucleoprotein 7, transcriptional regulator): involved in, IEA

GO term: positive regulation of protein localization to Cajal body
Any process that activates or increases the frequency, rate or extent of protein localization to Cajal body.
Identifier: GO:1904871
Synonyms: positive regulation of protein localisation in Cajal body; positive regulation of protein localisation to Cajal body; positive regulation of protein localization in Cajal body; up regulation of protein localisation in Cajal body; up regulation of protein localisation to Cajal body; up regulation of protein localization in Cajal body
Parent terms: is a positive regulation of protein localization to nucleus; is a regulation of protein localization to Cajal body
Regulates: positively regulates protein localization to Cajal body
